Organism: Homo sapiens
Source: miEAA, miRTarBase mature

microRNAs (6):
hsa-miR-6720-5p hsa-miR-5581-5p hsa-miR-6512-3p hsa-miR-600 hsa-miR-4297 hsa-miR-4738-5p

microRNA set: TNFRSF8
